type 1 cannabinoid receptor binding
Homo sapiens, Gene Ontology annotations

Binding to a type 1 cannabinoid receptor.

Identifier: GO:0031718
Parent terms: is a cannabinoid receptor binding
Aspect: molecular function
Evidence codes: IBA biological aspect of ancestor; IEA electronic annotation; IPI physical interaction

Genes annotated directly (1):
- CNRIP1 (cannabinoid receptor interacting protein 1): enables, IPI with CNR1 PMID:17895407; IBA; IEA
